Organism: Candida dubliniensis CD36
Source: Gene Ontology annotations
Aspect: biological process
Evidence codes: IEA electronic annotation

Genes annotated directly (3):
- CD36_26940 (rRNA (cytosine-C5-)-methyltransferase): acts upstream of or within, IEA
- CD36_29480 (rRNA (cytosine-C5-)-methyltransferase): acts upstream of or within, IEA
- CD36_29640 (tRNA (cytosine-5-)-methyltransferase): acts upstream of or within, IEA

Further genes annotated to more specific terms (7):
CD36_65420, CD36_87310, ABP140, TRM1, CD36_19380, CD36_20840, CD36_72130

GO term: RNA methylation
Posttranscriptional addition of a methyl group to either a nucleotide or 2'-O ribose in a polyribonucleotide. Usually uses S-adenosylmethionine as a cofactor.
Identifier: GO:0001510
Parent terms: is a RNA modification; is a macromolecule methylation
Child terms with annotated genes: tRNA methylation (5); rRNA methylation (1); RNA (guanine-N7)-methylation (1)
